Presenile Cataract
Homo sapiens, Harmonizome dataset DisGeNET Gene-Disease Associations

Link: https://www.disgenet.org/browser/0/1/0/C0154971
Set type: disease
Association: gene-disease associations curated from genetic association studies
Measurement: genetic association by data aggregation from genome-wide association and other genetic association studies

Genes (8):
PAX6 DMPK GALT LIM2 GALK1 BEST1 MYH9 MTAP
